Pathway: forkhead class A signaling pathway
Species: Rattus norvegicus
Database: Rat Genome Database Pathway Ontology annotations
Description: The signaling pathway mediated by the FoxA subgroup of forkhead family of transcription factors plays important roles in development and in modulating steroid hormone signaling. Three FoxA genes carry out overlapping yet distinct functions. FOXA1 appears to modulate steroid receptor activity in breast and prostate cancer.
Identifier: PW:0000958
Parent terms: is a forkhead signaling pathway
Evidence codes: ISO sequence orthology

Genes annotated directly: ISO from PID (82):
Abcc8, Acadm, Acadvl, Afp, Akt1, Alas1, Alb, Aldob, Ap1b1, Apoa1, Apob, Ar, Atp5pf, Bdh1, Brca1, C4bpb, Cdkn1b, Cebpa, Cebpb, Cebpd, Col18a1, Cpt1a, Cpt1b, Cpt1c, Creb1,
Crebbp, Cyp2c11, Dlk1, Dscam, Ep300, Esr1, F2, Fos, Foxa1, Foxa2, Foxa3, Foxf1, G6pc1, Gcg, Gck, Hadh, Hmgcs1, Hnf1a, Hnf1b, Hnf4a, Igfbp1, Ins2, Jun, Kcnj11, Klk1c10,
Ncoa3, Ndufv3, Nf1, Nfia, Nfib, Nfic, Nkx2-1, Nkx3-1, Nr2f2, Nr3c1, Nrip1, Pck1, Pdx1, Pisd, Pklr, Pou2f1, Prdm15, Scgb1a1, Serpina1, Sftpa1, Sftpd, Shh, Slc2a2, Sod1, Sp1,
Tat, Tff1, Tfrc, Ttr, Ucp2, Vtn, Xbp1
